microRNA set: ANGPT4
Species: Homo sapiens
Database: miEAA, miRTarBase mature

microRNAs (77):
- hsa-miR-1262
- hsa-miR-1273h-5p
- hsa-miR-133a-3p
- hsa-miR-133b
- hsa-miR-149-3p
- hsa-miR-1827
- hsa-miR-30b-3p
- hsa-miR-30c-1-3p
- hsa-miR-30c-2-3p
- hsa-miR-3120-5p
- hsa-miR-3122
- hsa-miR-3165
- hsa-miR-335-5p
- hsa-miR-3664-5p
- hsa-miR-3665
- hsa-miR-3672
- hsa-miR-3689a-3p
- hsa-miR-3689b-3p
- hsa-miR-3689c
- hsa-miR-371a-5p
- hsa-miR-371b-5p
- hsa-miR-372-5p
- hsa-miR-373-5p
- hsa-miR-383-3p
- hsa-miR-3913-5p
- hsa-miR-3929
- hsa-miR-4252
- hsa-miR-4478
- hsa-miR-450a-1-3p
- hsa-miR-4522
- hsa-miR-4649-3p
- hsa-miR-4701-3p
- hsa-miR-4717-3p
- hsa-miR-4728-5p
- hsa-miR-4736
- hsa-miR-4793-3p
- hsa-miR-4797-5p
- hsa-miR-485-5p
- hsa-miR-5008-5p
- hsa-miR-508-5p
- hsa-miR-542-3p
- hsa-miR-5586-3p
- hsa-miR-5587-5p
- hsa-miR-5694
- hsa-miR-6089
- hsa-miR-616-5p
- hsa-miR-6510-3p
- hsa-miR-6512-3p
- hsa-miR-6513-5p
- hsa-miR-661
- hsa-miR-665
- hsa-miR-6716-5p
- hsa-miR-6720-5p
- hsa-miR-6736-5p
- hsa-miR-6742-3p
- hsa-miR-6776-5p
- hsa-miR-6779-5p
- hsa-miR-6780a-5p
- hsa-miR-6785-5p
- hsa-miR-6788-5p
- hsa-miR-6799-5p
- hsa-miR-6808-5p
- hsa-miR-6849-3p
- hsa-miR-6864-3p
- hsa-miR-6883-5p
- hsa-miR-6884-5p
- hsa-miR-6888-3p
- hsa-miR-6893-5p
- hsa-miR-7106-5p
- hsa-miR-7160-5p
- hsa-miR-759
- hsa-miR-766-3p
- hsa-miR-7703
- hsa-miR-7977
- hsa-miR-873-3p
- hsa-miR-887-5p
- hsa-miR-940
